microRNA set: Chromosome 21
Species: Gallus gallus
Database: miEAA, miRBase Chromosomes precursor

microRNAs (9):
gga-mir-12246, gga-mir-1635, gga-mir-1795, gga-mir-200a, gga-mir-200b, gga-mir-34a, gga-mir-429, gga-mir-6626, gga-mir-6680
